Organism: Rattus norvegicus
Source: Rat Genome Database disease ontology annotations
Evidence codes: ISO sequence orthology

Genes annotated directly (1):
- Nek8 (NIMA-related kinase 8): ISO from OMIM; ISO from ClinVar PMID:17576681

Disease: Renal-Hepatic-Pancreatic Dysplasia 2
Identifier: DOID:9001222
Synonyms: RHPD2
Parent terms: is a renal-hepatic-pancreatic dysplasia
